Organism: Homo sapiens
Source: miEAA, miRTarBase mature

microRNAs (1):
hsa-miR-335-5p

microRNA set: FGF17
